Organism: Sus scrofa
Source: Gene Ontology annotations
Aspect: cellular component
Evidence codes: IBA biological aspect of ancestor; IEA electronic annotation

Genes annotated directly (3):
- DYNC2I1 (dynein 2 intermediate chain 1): colocalizes with, IBA; IEA
- SPACA9 (sperm acrosome associated 9): is active in, IBA; IEA
- DYNLT2B (dynein light chain Tctex-type 2B): colocalizes with, IEA

Genes annotated directly: located in, IEA (14):
- NEK8 (NIMA related kinase 8)
- IFT57 (intraflagellar transport 57)
- DISC1 (DISC1 scaffold protein)
- IFT52 (intraflagellar transport 52)
- RAB8A (RAB8A, member RAS oncogene family)
- IFT54 (intraflagellar transport 54)
- TULP3 (TUB like protein 3)
- PRKAR2B (protein kinase cAMP-dependent type II regulatory subunit beta)
- MOK (MOK protein kinase)
- NPHP3 (nephrocystin 3)
- IFT38 (intraflagellar transport 38)
- ENKD1 (enkurin domain containing 1)
- DZIP1 (DAZ interacting zinc finger protein 1)
- USH1G (USH1 protein network component sans)

Genes annotated directly: is active in, IEA (5):
CPLANE2, KATNIP, KCNF1, KCNJ10, KCNQ1

Genes annotated directly: is active in, IBA (5):
DNALI1, IFT56, IFT88, NPHP1, CFAP144

Genes annotated directly: is active in, IBA | located in, IEA (5):
CFAP418 LOC102166225 IFT20 CEP126 CFAP36

GO term: ciliary base
Area of the cilium (also called flagellum) where the basal body and the axoneme are anchored to the plasma membrane. The ciliary base encompasses the distal part of the basal body, transition fibers and transition zone and is structurally and functionally very distinct from the rest of the cilium. In this area proteins are sorted and filtered before entering the cilium, and many ciliary proteins localize specifically to this area.
Identifier: GO:0097546
Synonyms: cilial base; cilium base; flagellar base; flagellum base
Parent terms: is a cellular anatomical structure; part of cilium
